Pathway: Phosphate bond hydrolysis by NUDT proteins
Species: Rattus norvegicus
Database: Reactome, Enrichment Map gene sets
Identifier: 10186183
Note: members projected from human orthologs

Genes (7):
Nudt18 Nudt1 Nudt16 Adprm Nudt15 Nudt5 Nudt9
